Organism: Homo sapiens
Source: Harmonizome dataset HMDB Metabolites of Enzymes
Set type: metabolite
Association: protein-metabolite associations by manual literature curation
Measurement: association by literature curation

Genes (77):
ABCB4, APOA5, ARFGAP1, ATP10A, ATP10B, ATP10D, ATP11A, ATP11B, ATP11C, ATP8A1, ATP8A2, ATP8B1, ATP8B2, ATP8B3, ATP8B4, ATP9A, BDH1, CEPT1, CHKA, CHPT1, CLC, LCAT, LPCAT1, LPCAT2, LPCAT3,
LRAT, LYPLA1, LYPLA2, MOGAT2, PCTP, PCYT1A, PCYT1B, PEBP1, PEBP4, PEMT, PITPNA, PITPNB, PITPNM1, PITPNM2, PITPNM3, PLA2G10, PLA2G12A, PLA2G12B, PLA2G15, PLA2G1B, PLA2G2A, PLA2G2C, PLA2G2D, PLA2G2E, PLA2G2F,
PLA2G3, PLA2G4A, PLA2G4B, PLA2G4C, PLA2G4D, PLA2G4E, PLA2G4F, PLA2G5, PLA2G6, PLB1, PLCD3, PLD1, PLD2, PLD3, PLD4, PLD6, PLSCR1, PLSCR2, PLSCR3, PLSCR4, PLSCR5, PLTP, PNPLA6, PTDSS1, SCGB1A1,
SGMS1, SGMS2

Gene list: PC(18:3(9Z,12Z,15Z)/22:5(7Z,10Z,13Z,16Z,19Z))
Link: http://www.hmdb.ca/metabolites/HMDB08221
